# GO0072341 modified amino acid binding

Organism: Homo sapiens
Source: miEAA, miRWalk GO mature

microRNAs (13):
hsa-miR-103a-3p hsa-miR-106b-3p hsa-miR-148b-3p hsa-miR-149-5p hsa-miR-155-5p hsa-miR-16-5p hsa-miR-17-5p hsa-miR-193b-3p hsa-miR-324-5p hsa-miR-423-3p hsa-miR-615-3p hsa-miR-652-3p hsa-miR-92a-3p
